Disease: Mosaic variegated aneuploidy syndrome
Species: Homo sapiens
Database: Orphanet rare diseases and associated genes
Description: Mosaic variegated aneuploidy (MVA) syndrome is a chromosomal anomaly characterized by multiple mosaic aneuploidies that leads to a variety of phenotypic abnormalities and cancer predisposition.
Identifier: ORPHA:1052
Parent terms: is a Rare chromosomal anomaly; is a Multiple congenital anomalies/dysmorphic syndrome-intellectual disability; is a Genetic multiple congenital anomalies/dysmorphic syndrome-intellectual disability; is a Chromosomal anomaly with cataract; is a Rare disease with glaucoma as a major feature; is a Polymalformative genetic syndrome with increased risk of developing cancer

Associated genes (5):
- CEP57 (centrosomal protein 57): disease-causing germline mutation(s), PMID:21552266 PMID:24259107
- BUB1 (BUB1 mitotic checkpoint serine/threonine kinase): disease-causing germline mutation(s), PMID:23747338
- BUB3 (BUB3 mitotic checkpoint protein): disease-causing germline mutation(s), PMID:23747338
- BUB1B (BUB1 mitotic checkpoint serine/threonine kinase B): disease-causing germline mutation(s), PMID:15475955
- TRIP13 (thyroid hormone receptor interactor 13): disease-causing germline mutation(s), PMID:28553959
